Transcription factor: DEK (DEK proto-oncogene) (part 1 of 3)
Species: Homo sapiens
Database: TFLink, small- and large-scale evidence

Targets (8813):
A1BG, A3GALT2, AAAS, AAMDC, AAMP, AANAT, AAR2, AARS2, AARSD1, AASDH, AATF, ABCA2, ABCA3, ABCA4, ABCA7, ABCB10, ABCB6, ABCB8, ABCB9, ABCC10, ABCC12, ABCC3, ABCC5, ABCD1, ABCD3,
ABCD4, ABCF1, ABCF2, ABCF3, ABCG1, ABHD10, ABHD11, ABHD12, ABHD13, ABHD14A, ABHD14A-ACY1, ABHD14B, ABHD15, ABHD16A, ABHD16B, ABHD17B, ABHD18, ABHD2, ABHD3, ABHD6, ABHD8, ABI1, ABI2, ABITRAM, ABL1,
ABLIM1, ABLIM2, ABLIM3, ABR, ABRAXAS2, ABT1, ABTB2, ACAA1, ACACA, ACAD10, ACAD8, ACAD9, ACADM, ACADS, ACADSB, ACADVL, ACAP2, ACBD3, ACBD4, ACBD5, ACBD6, ACD, ACER2, ACER3, ACIN1,
ACKR2, ACKR3, ACLY, ACO1, ACO2, ACOT11, ACOT13, ACOT2, ACOX1, ACOX3, ACP2, ACP6, ACSL3, ACSL4, ACSS2, ACTB, ACTG1, ACTL10, ACTL6A, ACTMAP, ACTN1, ACTN3, ACTN4, ACTR10, ACTR1A,
ACTR1B, ACTR2, ACTR3, ACTR3B, ACTR3C, ACTR5, ACTR6, ACTR8, ACTRT3, ACVR1, ACVR2B, ACY1, ACYP1, ACYP2, ADA, ADAM10, ADAM11, ADAM15, ADAM17, ADAM28, ADAM9, ADAMTS1, ADAMTS14, ADAMTS15, ADAMTS5,
ADAMTS6, ADAMTSL4, ADAMTSL5, ADAP2, ADAR, ADARB1, ADAT1, ADAT2, ADAT3, ADCY3, ADCY6, ADCY7, ADGRA2, ADGRB1, ADGRB2, ADGRE2, ADGRE3, ADGRF3, ADGRG1, ADGRG3, ADGRG6, ADH5, ADHFE1, ADIG, ADIPOR1,
ADIRF, ADISSP, ADK, ADM, ADNP, ADORA2A, ADPGK, ADPRHL1, ADPRM, ADPRS, ADRM1, ADSL, ADSS1, ADSS2, AFAP1L1, AFF1, AFF4, AFG1L, AFG2A, AFG2B, AFG3L2, AFMID, AFTPH, AGA, AGAP3,
AGBL2, AGBL3, AGBL5, AGFG1, AGFG2, AGGF1, AGL, AGMAT, AGO2, AGO4, AGPAT1, AGPAT2, AGPAT3, AGPS, AGTPBP1, AGTRAP, AHCTF1, AHCY, AHCYL1, AHCYL2, AHNAK, AHNAK2, AHRR, AHSA1, AHSA2P,
AIDA, AIF1L, AIFM1, AIFM2, AIP, AIPL1, AIRIM, AJM1, AJUBA, AK1, AK6, AK9, AKAP1, AKAP11, AKAP13, AKAP17A, AKAP3, AKAP8, AKAP8L, AKAP9, AKIP1, AKIRIN1, AKIRIN2, AKNAD1, AKR1B1,
AKR1B15, AKR1D1, AKR7A2, AKT1, AKT2, ALAD, ALAS1, ALCAM, ALDH16A1, ALDH18A1, ALDH1A2, ALDH1B1, ALDH1L1, ALDH3A2, ALDH5A1, ALDH6A1, ALDH7A1, ALDOA, ALDOC, ALG1, ALG10, ALG10B, ALG11, ALG13, ALG14,
ALG2, ALG3, ALG5, ALG6, ALG8, ALK, ALKBH1, ALKBH2, ALKBH4, ALKBH5, ALKBH8, ALOX12B, ALOXE3, ALPL, ALS2, ALS2CL, ALYREF, AMACR, AMBRA1, AMD1, AMDHD1, AMDHD2, AMER1, AMH, AMIGO2,
AMIGO3, AMN1, AMOTL2, AMPD3, ANAPC1, ANAPC11, ANAPC13, ANAPC15, ANAPC16, ANAPC2, ANAPC5, ANAPC7, ANG, ANGEL1, ANGEL2, ANGPTL2, ANGPTL4, ANKFY1, ANKHD1, ANKHD1-EIF4EBP3, ANKIB1, ANKLE1, ANKLE2, ANKMY2, ANKRA2,
ANKRD1, ANKRD10, ANKRD11, ANKRD12, ANKRD13A, ANKRD13B, ANKRD13C, ANKRD13C-DT, ANKRD13D, ANKRD17, ANKRD18A, ANKRD18B, ANKRD2, ANKRD23, ANKRD24, ANKRD26, ANKRD31, ANKRD33B, ANKRD34A, ANKRD35, ANKRD36B, ANKRD39, ANKRD40, ANKRD42, ANKRD46,
ANKRD49, ANKRD50, ANKRD53, ANKRD54, ANKS1A, ANKS3, ANKS6, ANLN, ANO6, ANO8, ANP32A, ANP32B, ANP32E, ANTKMT, ANTXR1, ANTXRL, ANXA1, ANXA11, ANXA2, ANXA2R, ANXA4, ANXA7, ANXA9, AOC2, AOC3,
AOPEP, AP1G2, AP1M2, AP1S1, AP1S2, AP2A1, AP2M1, AP2S1, AP3B1, AP3B2, AP3D1, AP3M1, AP3M2, AP3S1, AP3S2, AP4B1, AP4E1, AP4M1, AP5M1, AP5S1, AP5Z1, APAF1, APBA3, APBB3, APC2,
APEH, APEX1, APEX2, APH1A, API5, APIP, APLF, APLN, APMAP, APOBEC3B, APOE, APOL2, APOLD1, APOO, APOOL, APPBP2, APPL1, APPL2, APRT, APTX, AQP3, AQP5, AQP6, AQP7, AQR,
ARAF, ARAP1, ARAP3, ARB2A, AREG, AREL1, ARF1, ARF3, ARF5, ARF6, ARFGAP1, ARFGAP2, ARFGEF2, ARFIP1, ARFRP1, ARG2, ARHGAP1, ARHGAP10, ARHGAP11B, ARHGAP18, ARHGAP19, ARHGAP21, ARHGAP24, ARHGAP26, ARHGAP28,
ARHGAP30, ARHGAP31, ARHGAP4, ARHGAP40, ARHGAP45, ARHGDIA, ARHGEF1, ARHGEF10, ARHGEF11, ARHGEF12, ARHGEF16, ARHGEF17, ARHGEF2, ARHGEF28, ARHGEF3, ARHGEF37, ARHGEF40, ARID1A, ARID1B, ARID2, ARID3A, ARID3B, ARID4A, ARID4B, ARID5A,
ARID5B, ARIH1, ARIH2, ARIH2OS, ARK2N, ARL1, ARL13B, ARL14, ARL14EP, ARL15, ARL16, ARL2, ARL2-SNX15, ARL2BP, ARL3, ARL4A, ARL4D, ARL5B, ARL6IP1, ARL6IP4, ARL6IP5, ARL6IP6, ARL8A, ARL8B, ARMC1,
ARMC12, ARMC2, ARMC5, ARMC7, ARMC9, ARMCX5, ARMH1, ARMH3, ARMH4, ARNT, ARPC1A, ARPC2, ARPC3, ARPC4, ARPC4-TTLL3, ARPC5, ARPC5L, ARPIN, ARPIN-AP3S2, ARPP19, ARRB2, ARRDC1, ARRDC2, ARRDC3, ARSG,
ARSJ, ARSK, ARTN, ARV1, ASAH1, ASAP2, ASAP3, ASB16, ASB3, ASB4, ASB6, ASB7, ASCC1, ASCC2, ASCC3, ASCL5, ASDURF, ASF1A, ASF1B, ASH1L, ASH2L, ASIC1, ASIC3, ASL, ASMTL,
ASNS, ASNSD1, ASPDH, ASPH, ASPHD1, ASPM, ASPSCR1, ASS1, ASTL, ASXL1, ASXL2, ATAD1, ATAD2, ATAD2B, ATAD3A, ATAD3B, ATAD5, ATE1, ATF1, ATF3, ATF4, ATF5, ATF6, ATF6B, ATF7,
ATF7-NPFF, ATF7IP, ATG10, ATG101, ATG13, ATG14, ATG16L1, ATG16L2, ATG2A, ATG2B, ATG3, ATG4A, ATG4C, ATG4D, ATG5, ATG7, ATG9A, ATL1, ATL2, ATMIN, ATN1, ATOH8, ATOSB, ATOX1, ATP10D,
ATP11A, ATP11B, ATP13A1, ATP13A4, ATP1B3, ATP23, ATP2A3, ATP2B1, ATP2B4, ATP2C1, ATP5F1A, ATP5F1B, ATP5F1C, ATP5F1D, ATP5F1E, ATP5IF1, ATP5MC1, ATP5ME, ATP5MF, ATP5MF-PTCD1, ATP5MJ, ATP5MK, ATP5PD, ATP6AP1, ATP6AP1L,
ATP6V0A1, ATP6V0A2, ATP6V0B, ATP6V0D1, ATP6V0E1, ATP6V1A, ATP6V1B2, ATP6V1C1, ATP6V1D, ATP6V1E2, ATP6V1F, ATP6V1G1, ATP6V1G2, ATP6V1G2-DDX39B, ATP7A, ATP7B, ATP8B3, ATP8B4, ATPAF2, ATPSCKMT, ATR, ATRAID, ATRIP, ATRX, ATXN1,
ATXN1L, ATXN2, ATXN2L, ATXN3, ATXN7L1, ATXN7L2, ATXN7L3, ATXN7L3B, AUNIP, AUP1, AURKA, AURKAIP1, AURKB, AVL9, AVPI1, AVPR2, AXDND1, AXL, AZI2, B2M, B3GALNT2, B3GALT4, B3GALT6, B3GAT3, B3GLCT,
B3GNT9, B4GALNT1, B4GALT1, B4GALT2, B4GALT4, B4GALT5, B4GALT7, B4GAT1, B9D1, B9D2, BAALC, BACE1, BAD, BAG1, BAG2, BAG3, BAG4, BAG5, BAG6, BAHCC1, BAHD1, BAIAP2, BAIAP2L1, BAIAP2L2, BAIAP3,
BAK1, BANF1, BANP, BAP1, BAP18, BARD1, BARHL1, BASP1, BATF, BATF3, BAX, BAZ1B, BAZ2A, BBC3, BBIP1, BBLN, BBOF1, BBS1, BBS10, BBS2, BBS4, BBS7, BBS9, BCAM, BCAN,
BCAP31, BCAR1, BCAR3, BCAS2, BCAS3, BCAS4, BCAT2, BCCIP, BCDIN3D, BCKDK, BCL11A, BCL2, BCL2L1, BCL2L11, BCL2L12, BCL2L2, BCL3, BCL6, BCL6B, BCL7B, BCL7C, BCL9L, BCLAF1, BCR, BCS1L,
BDH2, BDKRB2, BDP1, BECN1, BEND3, BEND6, BEST1, BEST2, BET1, BET1L, BFAR, BFSP1, BGLAP, BHLHE40, BHLHE41, BICD1, BICD2, BICDL1, BICDL2, BICRAL, BIK, BIN1, BIN3, BIRC2, BIRC3,
BIRC5, BIRC6, BIVM, BIVM-ERCC5, BKGD, BLCAP, BLM, BLOC1S1, BLOC1S2, BLOC1S5, BLOC1S5-TXNDC5, BLOC1S6, BLTP2, BLTP3A, BLTP3B, BLVRB, BMAL2, BMF, BMP1, BMP6, BMPR1A, BMPR2, BMS1, BNC1, BNIP1,
BNIP2, BOD1, BOD1L1, BOLA1, BOLA3, BORA, BORCS5, BORCS7, BORCS7-ASMT, BORCS8, BPGM, BPHL, BPTF, BRAF, BRAP, BRAT1, BRCA1, BRCC3, BRD10, BRD2, BRD3, BRD3OS, BRD4, BRD8, BRD9,
BRF1, BRF2, BRI3, BRI3BP, BRICD5, BRIP1, BRIX1, BRK1, BRMS1, BRMS1L, BROX, BRPF1, BRPF3, BRSK1, BRWD3, BSCL2, BSDC1, BSG, BSND, BST2, BTAF1, BTBD1, BTBD10, BTBD18, BTBD19,
BTBD2, BTBD6, BTBD7, BTC, BTF3, BTF3L4, BTG1, BTG2, BTK, BTRC, BUB1, BUB1B, BUB3, BUD13, BYSL, BZW2, C10orf143, C10orf90, C11orf24, C11orf65, C11orf68, C11orf86, C11orf91, C11orf98, C12orf43,
C12orf60, C14orf93, C15orf40, C15orf62, C16orf46, C16orf86, C16orf95, C17orf100, C17orf113, C17orf75, C18orf21, C18orf32, C18orf54, C19orf12, C19orf25, C19orf33, C19orf38, C19orf44, C19orf47, C19orf48P, C19orf53, C19orf73, C19orf85, C1GALT1C1, C1orf105,
C1orf159, C1orf167, C1orf174, C1orf226, C1orf232, C1orf35, C1orf50, C1orf52, C1orf53, C1orf74, C1QC, C1QL4, C1QTNF1, C1QTNF12, C1QTNF4, C1QTNF6, C1QTNF8, C1R, C1RL, C2, C20orf203, C20orf204, C21orf58, C21orf91, C22orf23,
C22orf46P, C2CD2L, C2CD3, C2CD5, C2orf15, C2orf42, C2orf68, C2orf69, C2orf76, C2orf81, C2orf92, C3orf18, C3orf36, C3orf38, C3orf49, C3orf52, C4orf46, C5AR1, C5AR2, C5orf15, C5orf22, C5orf34, C5orf46, C5orf47, C6orf120,
C6orf132, C6orf15, C6orf47, C6orf52, C6orf62, C6orf89, C7orf25, C8G, C8orf44, C8orf58, C8orf76, C8orf82, C9, C9orf40, C9orf72, C9orf85, CA11, CA13, CA14, CA2, CA5B, CAAP1, CAB39, CAB39L, CABIN1,
CABLES2, CABP1, CACFD1, CACNA1F, CACNA1S, CACNA2D1, CACNA2D3, CACNB3, CACTIN, CACUL1, CACYBP, CAD, CADPS2, CAGE1, CALB2, CALCOCO1, CALCOCO2, CALD1, CALHM2, CALHM3, CALM1, CALM2, CALM3, CALML4, CALR,
CALR3, CALU, CAMK1, CAMK2G, CAMKK1, CAMKMT, CAMKV, CAMLG, CAMSAP1, CAMSAP2, CAMTA1, CAMTA2, CAND1, CANT1, CANX, CAPG, CAPN15, CAPN2, CAPN5, CAPN7, CAPRIN1, CAPRIN2, CAPS2, CAPZA1, CAPZA2,
CAPZB, CARD19, CARD8, CARD9, CARF, CARM1, CARMIL1, CARNS1, CARS1, CARS2, CASC3, CASD1, CASK, CASKIN1, CASKIN2, CASP10, CASP2, CASP6, CASP7, CASP8, CASP9, CASTOR1, CASTOR3P, CAT, CATSPERD,
CATSPERE, CATSPERG, CAV1, CAVIN3, CBFA2T2, CBFB, CBL, CBLB, CBLC, CBLL1, CBLN3, CBR3, CBR4, CBX2, CBX3, CBX4, CBX5, CBX8, CBY1, CC2D1A, CC2D1B, CCAR1, CCAR2, CCDC106, CCDC107,
CCDC117, CCDC12, CCDC121, CCDC124, CCDC125, CCDC126, CCDC127, CCDC138, CCDC142, CCDC146, CCDC148, CCDC150, CCDC154, CCDC159, CCDC163, CCDC167, CCDC169, CCDC174, CCDC177, CCDC183, CCDC186, CCDC192, CCDC194, CCDC22, CCDC24,
CCDC25, CCDC28A, CCDC28A-AS1, CCDC28B, CCDC3, CCDC30, CCDC32, CCDC33, CCDC34, CCDC38, CCDC40, CCDC43, CCDC57, CCDC59, CCDC6, CCDC66, CCDC69, CCDC7, CCDC71L, CCDC78, CCDC82, CCDC83, CCDC85A, CCDC85B, CCDC85C,
CCDC86, CCDC87, CCDC88A, CCDC88B, CCDC88C, CCDC90B, CCDC97, CCDC9B, CCHCR1, CCL27, CCM2, CCN1, CCN2, CCN3, CCN5, CCNA2, CCNB1, CCNB2, CCNB3, CCNC, CCND1, CCND3, CCNF, CCNG2, CCNH,
CCNI, CCNJL, CCNK, CCNL1, CCNL2, CCNO, CCNT1, CCNT2, CCP110, CCPG1, CCS, CCSER2, CCT4, CCT5, CCT6A, CCT6B, CCT7, CCT8, CD109, CD151, CD164, CD22, CD24, CD248, CD27,
CD276, CD2AP, CD2BP2, CD300LG, CD320, CD34, CD46, CD55, CD58, CD59, CD63, CD68, CD72, CD80, CD8A, CDA, CDADC1, CDAN1, CDC14B, CDC16, CDC20, CDC23, CDC25A, CDC25C, CDC26,
CDC27, CDC34, CDC37L1, CDC40, CDC42, CDC42BPG, CDC42EP1, CDC42EP2, CDC42EP4, CDC42SE1, CDC42SE2, CDC45, CDC50A, CDC5L, CDC6, CDC7, CDC73, CDCA2, CDCA4, CDCA5, CDCA7L, CDCA8, CDCP2, CDH23, CDH24,
CDHR2, CDHR3, CDIN1, CDIP1, CDIPT, CDK1, CDK11A, CDK11B, CDK12, CDK13, CDK16, CDK17, CDK18, CDK19, CDK2, CDK20, CDK2AP2, CDK3, CDK5, CDK5RAP1, CDK5RAP2, CDK5RAP3, CDK7, CDK8, CDK9,
CDKAL1, CDKL1, CDKL3, CDKL4, CDKL5, CDKN1C, CDKN2A, CDKN2B, CDKN2C, CDKN2D, CDKN3, CDS2, CDV3, CEACAM1, CEBPA, CEBPB, CEBPD, CEBPE, CEBPZ, CEBPZOS, CELF1, CELF5, CELF6, CELSR1, CELSR2,
CELSR3, CEMP1, CENATAC, CENPA, CENPB, CENPBD1P, CENPF, CENPH, CENPK, CENPL, CENPM, CENPO, CENPP, CENPQ, CENPS, CENPS-CORT, CENPT, CENPU, CENPV, CENPW, CEP104, CEP120, CEP126, CEP135, CEP152,
CEP170, CEP170B, CEP19, CEP192, CEP20, CEP250, CEP290, CEP295, CEP350, CEP55, CEP57, CEP57L1, CEP63, CEP68, CEP70, CEP76, CEP78, CEP83, CEP85, CEP89, CEP95, CEPT1, CERCAM, CERK, CERS1,
CERS5, CERT1, CES2, CES3, CES5A, CETN2, CETN3, CFAP119, CFAP141, CFAP144, CFAP157, CFAP20, CFAP206, CFAP263, CFAP276, CFAP298, CFAP298-TCP10L, CFAP410, CFAP418, CFAP43, CFAP52, CFAP54, CFAP65, CFAP69, CFAP70,
CFAP73, CFAP96, CFAP97D1, CFAP99, CFB, CFD, CFDP1, CFL1, CFL2, CFLAR, CFP, CGAS, CGGBP1, CGN, CGRRF1, CHAC1, CHAC2, CHAF1A, CHAT, CHCHD1, CHCHD2, CHCHD3, CHCHD4, CHCHD5, CHCHD6,
CHCT1, CHD1, CHD1L, CHD2, CHD3, CHD6, CHD8, CHD9, CHDH, CHEK1, CHEK2, CHERP, CHIT1, CHKA, CHKB-CPT1B, CHLSN, CHML, CHMP1B, CHMP2A, CHMP2B, CHMP3, CHMP4A, CHMP4B, CHMP4C, CHMP5,
CHMP6, CHMP7, CHN1, CHORDC1, CHP1, CHPF, CHPF2, CHRAC1, CHRM1, CHRM4, CHRNA4, CHRNA5, CHRNA7, CHRNA9, CHRNB4, CHRNE, CHST12, CHST13, CHST14, CHST15, CHST2, CHST3, CHSY1, CHTOP, CHUK,
CHURC1-FNTB, CIAO1, CIAO2A, CIAO2B, CIAO3, CIAPIN1, CIB1, CIB2, CIB4, CIC, CIDEB, CILK1, CIMIP5, CINP, CIP2A, CIPC, CIRBP, CIRSR, CISD1, CISD2, CISD3, CISH, CIT, CITED2, CITED4,
CIZ1, CKAP2, CKAP2L, CKAP5, CKB, CKLF, CKLF-CMTM1, CKS1B, CKS2, CLASP1, CLASP2, CLASRP, CLBA1, CLCC1, CLCF1, CLCN2, CLCN3, CLCN4, CLCN5, CLCN6, CLCNKB, CLDN1, CLDN16, CLDN4, CLDN6,
CLDND1, CLEC12B, CLEC16A, CLHC1, CLIC1, CLIC3, CLIC4, CLINT1, CLIP1, CLIP2, CLK1, CLK2, CLK3, CLN3, CLN8, CLNS1A, CLP1, CLPB, CLPP, CLPTM1L, CLPX, CLSPN, CLSTN1, CLSTN3, CLTA,
CLTB, CLTC, CLU, CLUH, CLYBL, CMBL, CMC1, CMPK1, CMSS1, CMTM3, CMTR1, CNBD2, CNBP, CNDP2, CNGA4, CNIH1, CNIH2, CNIH3, CNIH4, CNKSR3, CNN2, CNNM2, CNNM3, CNNM4, CNOT1,
CNOT10, CNOT11, CNOT12, CNOT2, CNOT4, CNOT6, CNOT6L, CNOT7, CNOT8, CNOT9, CNP, CNPPD1, CNPY2, CNPY3, CNPY4, CNST, CNTD1, CNTFR, CNTN2, CNTRL, COA1, COA3, COA4, COA5, COA6,
COA7, COA8, COASY, COBL, COBLL1, COG1, COG2, COG3, COG4, COG7, COG8, COIL, COL12A1, COL13A1, COL16A1, COL20A1, COL27A1, COL4A2, COL4A3, COL4A4, COL5A1, COL6A1, COL7A1, COL9A3, COLGALT1,
COMMD1, COMMD10, COMMD2, COMMD4, COMMD6, COMMD9, COMT, COMTD1, COP1, COPA, COPB1, COPB2, COPE, COPG1, COPG2, COPRS, COPS2, COPS5, COPS6, COPS7B, COPZ1, COQ10A, COQ3, COQ4, COQ7,
COQ8B, COQ9, CORO1B, CORO1C, CORO2A, COTL1, COX10, COX11, COX14, COX15, COX16, COX17, COX18, COX19, COX20, COX5A, COX5B, COX6A1, COX6B1, COX6C, COX7A2, COX7A2L, COX7B, COX7C, COX8A,
COXFA4L2, CP, CPA4, CPAMD8, CPEB2, CPEB3, CPEB4, CPED1, CPLANE1, CPLANE2, CPNE1, CPNE2, CPNE4, CPNE6, CPNE7, CPNE8, CPS1, CPSF1, CPSF2, CPSF3, CPSF4, CPSF6, CPSF7, CPT1C, CPT2,
CPVL, CPXM1, CRACR2B, CRADD, CRAMP1, CRAT, CRB2, CRBN, CRCP, CREB1, CREB3, CREB3L1, CREB3L2, CREB3L4, CREBBP, CREBL2, CREBRF, CREBZF, CREG1, CRELD1, CRIM1, CRIP2, CRIPAK, CRKL, CRLF2,
CRLF3, CROT, CRTAP, CRTC1, CRTC2, CRTC3, CRY1, CRY2, CRYBG3, CRYGS, CRYL1, CRYZ, CS, CSAD, CSDE1, CSE1L, CSF2RA, CSF3, CSF3R, CSGALNACT1, CSGALNACT2, CSKMT, CSMD3, CSNK1A1, CSNK1E,
CSNK1G1, CSNK1G2, CSNK1G3, CSNK2A1, CSNK2B, CSPG4, CSPG5, CSPP1, CSRNP2, CST9, CSTF1, CSTF2, CSTF2T, CSTF3, CSTPP1, CT62, CT83, CTBP2, CTC1, CTCF, CTDNEP1, CTDP1, CTDSP1, CTDSP2, CTDSPL,
CTDSPL2, CTF1, CTH, CTIF, CTNNAL1, CTNNB1, CTNNBIP1, CTNNBL1, CTNND1, CTNS, CTPS2, CTR9, CTRB2, CTRL, CTSB, CTSC, CTSW, CTTN, CTTNBP2, CTTNBP2NL, CTU1, CTU2, CTXN1, CTXN2, CUEDC1,
CUEDC2, CUL2, CUL3, CUL7, CUL9, CUTA, CUX1, CWC15, CWC25, CWC27, CWF19L1, CWF19L2, CXCL2, CXCL8, CXCR6, CXorf38, CXorf58, CXXC1, CXXC5, CYB561, CYB561A3, CYB561D1, CYB561D2, CYB5D1, CYB5D2,
CYB5R1, CYB5R4, CYB5R5, CYBA, CYBC1, CYC1, CYCS, CYFIP1, CYLD, CYP11A1, CYP1A1, CYP1B1, CYP20A1, CYP2R1, CYP2S1, CYP46A1, CYP4F3, CYP4V2, CYREN, CYSRT1, CYTH1, CYTH2, CYTH3, CZIB, DAAM1,
DAB1, DAB2, DACT3, DAG1, DAGLA, DAGLB, DALRD3, DAND5, DAO, DAPK3, DARS2, DAW1, DAXX, DAZAP1, DBF4, DBF4B, DBI, DBNL, DBP, DBR1, DBT, DCAF1, DCAF10, DCAF11, DCAF13,
DCAF15, DCAF16, DCAF17, DCAF6, DCAF7, DCAF8, DCAKD, DCDC2B, DCLRE1B, DCP1A, DCP1B, DCPH1, DCPS, DCTN1, DCTN2, DCTN5, DCTPP1, DCUN1D2, DCUN1D3, DCUN1D5, DCXR, DDA1, DDB1, DDB2, DDHD1,
DDI2, DDIAS, DDIT3, DDIT4, DDN, DDR1, DDX1, DDX10, DDX18, DDX19A, DDX21, DDX23, DDX24, DDX25, DDX27, DDX28, DDX31, DDX39A, DDX39B, DDX3X, DDX41, DDX42, DDX46, DDX47, DDX49,
DDX51, DDX52, DDX54, DDX55, DDX59, DDX6, DEAF1, DECR1, DECR2, DEDD, DEDD2, DEF8, DEFB1, DEK, DELE1, DENND1C, DENND2B, DENND2C, DENND3, DENND4A, DENND4B, DENND4C, DENND6A, DENR, DEPDC1,
DEPDC1B, DEPDC4, DEPDC5, DEPDC7, DEPP1, DEPTOR, DERA, DERL1, DERL2, DESI2, DEXI, DFFA, DFFB, DGAT1, DGAT2, DGCR2, DGCR6L, DGCR8, DGKA, DGKE, DGKH, DGKZ, DGLUCY, DGUOK, DHCR7,
DHDDS, DHDH, DHFR, DHODH, DHPS, DHRS1, DHRS11, DHRS12, DHRS13, DHRS3, DHRS7, DHRSX, DHTKD1, DHX15, DHX16, DHX29, DHX30, DHX33, DHX34, DHX35, DHX36, DHX37, DHX38, DHX40, DHX57,
DHX58, DHX8, DHX9, DIABLO, DIAPH1, DIAPH3, DICER1, DIDO1, DIMT1, DIO1, DIO2, DIP2A, DIP2B, DIPK2A, DIS3, DKC1, DLG1, DLG2, DLG4, DLGAP4, DLGAP5, DLK2, DLL4, DLST, DLX2,
DLX3, DLX4, DMAC2, DMAC2L, DMAP1, DMKN, DMPK, DMRTA2, DMTF1, DMTN, DNA2, DNAAF10, DNAAF19, DNAAF3, DNAAF4, DNAAF5, DNAAF8, DNAAF9, DNAH14, DNAH2, DNAI4, DNAI7, DNAJA1, DNAJA2, DNAJA3,
DNAJA4, DNAJB1, DNAJB11, DNAJB12, DNAJB13, DNAJB2, DNAJB4, DNAJB5, DNAJB8, DNAJC1, DNAJC11, DNAJC13, DNAJC14, DNAJC16, DNAJC17, DNAJC18, DNAJC19, DNAJC2, DNAJC21, DNAJC24, DNAJC25, DNAJC25-GNG10, DNAJC27, DNAJC3, DNAJC30,
DNAJC4, DNAJC5, DNAJC6, DNAJC7, DNAL4, DNASE1, DNASE1L2, DNASE2, DNER, DNLZ, DNM1, DNM1L, DNM2, DNMT1, DNMT3A, DNPH1, DNTTIP1, DOC2A, DOCK10, DOCK4, DOCK5, DOCK6, DOCK7, DOCK9, DOHH,
DOK2, DOK4, DOLK, DOLPP1, DONSON, DOP1A, DOP1B, DOT1L, DPCD, DPEP1, DPF2, DPF3, DPH1, DPH2, DPH3, DPH5, DPH6, DPH7, DPM1, DPM2, DPM3, DPP3, DPP7, DPP8, DPP9,
DPY19L3, DPY19L4, DPY30, DPYSL2, DPYSL5, DR1, DRAM1, DRAM2, DRAP1, DRC1, DRC10, DRC11L, DRC12, DRC3, DRC4, DRC8, DRC9, DRG1, DRG2, DROSHA, DSCC1, DSE, DSN1, DSP, DST,
DSTN, DSTYK, DTD2, DTL, DTNB, DTWD1, DTWD2, DTX4, DUOXA1, DUS1L, DUS2, DUSP1, DUSP10, DUSP11, DUSP12, DUSP13B, DUSP14, DUSP16, DUSP2, DUSP23, DUSP4, DUSP5, DUSP6, DUSP7, DUSP8,
DUT, DVL2, DXO, DYNC1H1, DYNC1I2, DYNC1LI1, DYNC1LI2, DYNC2I1, DYNC2I2, DYNC2LI1, DYNLL1, DYNLRB1, DYNLT1, DYNLT2, DYNLT2B, DYNLT3, DYNLT4, DYRK1B, DYRK2, DYRK3, DYRK4, DYSF, DZANK1, E2F1, E2F2,
E2F3, E2F4, E2F6, E2F7, E4F1, EAF2, EAPP, EARS2, EBAG9, EBPL, ECD, ECE1, ECE2, ECHDC1, ECM1, ECSIT, ECT2, EDAR, EDC4, EDEM1, EDEM2, EDEM3, EDF1, EDN1, EDN2,
EDRF1, EEA1, EEF1A1, EEF1A2, EEF1AKMT1, EEF1AKMT2, EEF1AKMT4, EEF1AKMT4-ECE2, EEF1B2, EEF1D, EEF1E1, EEF1E1-BLOC1S5, EEF1G, EEF2, EEF2K, EEFSEC, EEIG1, EEIG2, EEPD1, EFCAB11, EFCAB12, EFCAB14, EFCAB6, EFCAB7, EFEMP2,
EFHB, EFHC1, EFHD1, EFL1, EFNA1, EFNA2, EFNA3, EFNA4, EFNA5, EFNB1, EFNB2, EFR3B, EFTUD2, EGFL7, EGLN2, EGLN3, EGR1, EGR3, EHBP1L1, EHD1, EHD2, EHD4, EHHADH, EHMT1, EHMT2,
EI24, EID1, EID2, EID2B, EIF1, EIF1AD, EIF1AX, EIF1B, EIF2A, EIF2AK2, EIF2B1, EIF2B2, EIF2B3, EIF2B4, EIF2B5, EIF2D, EIF2S1, EIF2S2, EIF2S3, EIF3A, EIF3B, EIF3D, EIF3F, EIF3G, EIF3H,
EIF3J, EIF3K, EIF3L, EIF3M, EIF4A1, EIF4A2, EIF4A3, EIF4B, EIF4E2, EIF4E3, EIF4EBP1, EIF4EBP2, EIF4EBP3, EIF4ENIF1, EIF4G2, EIF4G3, EIF4H, EIF5, EIF5A2, EIF5B, EIF6, EIPR1, ELAC1, ELAC2, ELANE,
ELAPOR1, ELAPOR2, ELAVL1, ELAVL3, ELF1, ELF2, ELF3, ELFN2, ELK1, ELK4, ELL, ELL3, ELMO3, ELMOD2, ELMOD3, ELN, ELOA2, ELOB, ELOC, ELOF1, ELOVL1, ELOVL5, ELOVL7, ELP1, ELP2,
ELP3, ELP6, EMC1, EMC2, EMC3, EMC4, EMC6, EMC7, EMC8, EMC9, EMD, EME1, EME2, EMG1, EML1, EML2, EML3, EML6, EMP1, EMP2, EMP3, EMSY, ENDOG, ENG, ENGASE,
ENKD1, ENKUR, ENO1, ENOPH1, ENOSF1, ENOX1, ENOX2, ENPP3, ENTPD2, ENTPD4, ENTPD5, ENTPD6, ENTPD7, ENTR1, ENTREP3, EOLA2, EP300, EP400, EP400P1, EPB41, EPB41L4A, EPB41L4B, EPDR1, EPG5, EPGN,
EPHA2, EPHA6, EPHB1, EPHB3, EPHB4, EPHX1, EPHX3, EPN1, EPOP, EPOR, EPPK1, EPRS1, EPS15L1, EPS8, EPS8L1, EPS8L3, ERAL1, ERAP1, ERBB2, ERBIN, ERC1, ERCC1, ERCC3, ERCC4, ERCC6L2,
ERCC8, ERF, ERG28, ERGIC1, ERGIC2, ERGIC3, ERH, ERI2, ERI3, ERICH6, ERLEC1, ERLIN2, ERMAP, ERMARD, ERMN, ERMP1, ERO1A, ERP29, ERP44, ERRFI1, ERVK3-1, ESAM, ESCO1, ESD, ESF1,
ESPL1, ESPN, ESPNL, ESR2, ESRP2, ESRRA, ESS2, ESYT1, ESYT3, ETAA1, ETF1, ETFA, ETFB, ETFDH, ETFRF1, ETNK1, ETNK2, ETS2, ETV2, ETV3, EVA1C, EVI5, EVL, EVPL, EVPLL,
EWSR1, EXD1, EXD2, EXD3, EXO1, EXO5, EXOC2, EXOC3, EXOC3L1, EXOC5, EXOC6B, EXOC7, EXOC8, EXOG, EXOSC1, EXOSC10, EXOSC2, EXOSC3, EXOSC4, EXOSC5, EXOSC6, EXOSC9, EXT1, EXT2, EXTL2,
EXTL3, EYA3, EZH2, EZR, F11R, F8, FA2H, FAAH2, FAAP100, FAAP20, FAAP24, FADD, FADS1, FADS2, FAF1, FAF2, FAHD2A, FAM110A, FAM110C, FAM111A, FAM111B, FAM114A2, FAM117A, FAM120A, FAM120AOS,
FAM131A, FAM131C, FAM133B, FAM13A, FAM149B1, FAM151B, FAM156A, FAM161A, FAM161B, FAM162A, FAM168A, FAM174B, FAM174C, FAM177B, FAM180B, FAM187A, FAM193A, FAM193B, FAM199X, FAM20B, FAM216A, FAM220A, FAM222A, FAM227A, FAM227B,
FAM228B, FAM229B, FAM234A, FAM241B, FAM24B, FAM32A, FAM3A, FAM3C, FAM43A, FAM47E, FAM50A, FAM50B, FAM53C, FAM76A, FAM76B, FAM78A, FAM81A, FAM89B, FAM8A1, FAM91A1, FAM9B, FAN1, FANCA, FANCB, FANCC,
FANCD2, FANCD2OS, FANCE, FANCG, FANCI, FANCL, FANCM, FAR1, FARP2, FARS2, FAS, FASN, FASTK, FASTKD1, FASTKD3, FASTKD4, FASTKD5, FAT4, FAU, FAXC, FBF1, FBH1, FBL, FBLIM1, FBN1,
FBRS, FBXL12, FBXL13, FBXL14, FBXL16, FBXL17, FBXL18, FBXL19, FBXL2, FBXL20, FBXL3, FBXL5, FBXL6, FBXL8, FBXL9P, FBXO11, FBXO22, FBXO28, FBXO3, FBXO31, FBXO32, FBXO33, FBXO34, FBXO36, FBXO38,
FBXO4, FBXO42, FBXO43, FBXO44, FBXO45, FBXO46, FBXO48, FBXO5, FBXO6, FBXO7, FBXW11, FBXW2, FBXW5, FBXW7, FBXW8, FBXW9, FCF1, FCGRT, FCHO1, FCHO2, FCHSD2, FDPS, FDX2, FDXR, FECH,
FEM1A, FEM1B, FEN1, FER, FERMT2, FERMT3, FES, FGD4, FGD6, FGF1, FGF11, FGF18, FGF19, FGF21, FGF22, FGF8, FGF9, FGFBP3, FGFR1OP2, FGGY, FH, FHAD1, FHIP1B, FHIP2B, FHL1,
FHOD1, FHOD3, FIBCD1, FIBP, FICD, FIG4, FIGN, FIMP1, FIRRM, FIS1, FITM2, FIZ1, FJX1, FKBP10, FKBP11, FKBP15, FKBP1B, FKBP2, FKBP3, FKBP7, FKBP9, FKBPL, FKTN, FLAD1, FLCN,
FLII, FLNA, FLNB, FLOT1, FLOT2, FLRT2, FLRT3, FLT3LG, FLVCR1, FLVCR2, FLYWCH1, FLYWCH2, FMC1, FMNL1, FMNL2, FMNL3, FMO4, FMO5, FNBP1, FNBP4, FNDC3A, FNDC3B, FNDC5, FNDC8, FNIP1,
FNTB, FOLR3, FOS, FOSB, FOSL1, FOSL2, FOXA3, FOXC1, FOXC2, FOXF1, FOXH1, FOXJ3, FOXL1, FOXL2, FOXL2NB, FOXM1, FOXN2, FOXO3, FOXO4, FOXO6, FOXP2, FOXP4, FOXQ1, FOXRED1, FOXRED2,
FOXS1, FPGS, FPGT, FRA10AC1, FRAT1, FRAT2, FREY1, FRG1, FRMD3, FRMD5, FRMD6, FRMD8, FRRS1, FRS2, FRS3, FSAF1, FSCN1, FSCN2, FSD1L, FST, FSTL3, FTL, FTSJ3, FUBP1, FUBP3,
FUCA1, FUCA2, FUNDC1, FUS, FUT1, FUT7, FUZ, FXN, FXR1, FXR2, FXYD3, FXYD5, FYB2, FYN, FYRD1, FYTTD1, FZD1, FZD10, FZD2, FZD3, FZD4, FZD5, FZD7, FZR1, G0S2,
G2E3, G3BP2, G6PC3, G6PD, GAA, GABARAP, GABARAPL1, GABARAPL2, GABPB1, GABPB2, GABRE, GAD1, GADD45A, GADD45B, GADD45G, GADD45GIP1, GADL1, GAK, GAL3ST2, GALE, GALK2, GALM, GALNS, GALNT10, GALNT12,
GALNT4, GALNT9, GALR2, GALT, GAMT, GAN, GANAB, GANC, GAPDH, GAPT, GAPVD1, GAREM1, GARIN2, GARIN5A, GARNL3, GARRE1, GARS1, GAS1, GAS2L1, GAS2L3, GAS6, GAS7, GATA6, GATAD1, GATAD2A,
GATAD2B, GATB, GATC, GATM, GBA1, GCA, GCAT, GCDH, GCH1, GCHFR, GCLM, GCN1, GCNT1, GCSH, GDAP1, GDAP2, GDE1, GDF1, GDF15, GDF5, GDF9, GDPD1, GDPD2, GDPD5, GDPGP1,
GEMIN2, GEMIN5, GEMIN6, GEMIN7, GEMIN8, GEN1, GET3, GET4, GFER, GFI1B, GFM1, GFM2, GFOD1, GFOD2, GFPT1, GGA1, GGA3, GGCT, GGCX, GGH, GGNBP2, GGT7, GHDC, GHITM, GID4,
GID8, GIGYF2, GIMAP1, GIMAP1-GIMAP5, GIMAP8, GIN1, GINM1, GINS1, GINS4, GIPC1, GIPC2, GIT2, GJB3, GK, GK5, GLA, GLB1, GLB1L, GLCCI1, GLCE, GLE1, GLG1, GLI1, GLI2, GLI3,
GLI4, GLIPR1L1, GLIPR1L2, GLMN, GLMP, GLOD5, GLRA1, GLRX2, GLS, GLT8D1, GLT8D2, GLUD1, GMCL1, GMDS, GMEB1, GMEB2, GMIP, GMNN, GMPPA, GMPPB, GMPR2, GMPS, GNA13, GNAI2, GNAI3,
GNAL, GNAQ, GNAS, GNAT1, GNAT2, GNB1L, GNB2, GNB5, GNG13, GNG2, GNG3, GNG5, GNG8, GNL1, GNL2, GNL3, GNPAT, GNPNAT1, GNPTG, GNS, GOLGA2, GOLGA3, GOLGA4, GOLGA5, GOLGA7,
GOLGB1, GOLIM4, GOLM2, GOLPH3, GOLPH3L, GON4L, GON7, GOPC, GORAB, GORASP1, GORASP2, GOSR1, GOSR2, GOT1, GOT2, GPAA1, GPALPP1, GPAM, GPATCH3, GPATCH4, GPATCH8, GPBP1, GPBP1L1, GPC5, GPD1,
GPD1L, GPHA2, GPI, GPKOW, GPN1, GPN2, GPN3, GPNMB, GPR107, GPR108, GPR137, GPR137C, GPR146, GPR153, GPR155, GPR157, GPR160, GPR162, GPR17, GPR176, GPR20, GPR21, GPR3, GPR35, GPR37
